Organism: Homo sapiens
Source: MSigDB 2026.2.Hs, GO biological process

Members (9):
AKR1C3, GFI1, IFNG, NFKB1, PRMT3, RDH10, SNAI1, SNAI2, TNF

Set: GOBP_REGULATION_OF_VITAMIN_METABOLIC_PROCESS
regulation of vitamin metabolic process
Exact source: GO:0030656
